GO term: RNA polymerase binding
Species: Canis lupus familiaris
Database: Gene Ontology annotations
Description: Binding to an RNA polymerase molecule or complex.
Identifier: GO:0070063
Parent terms: is a enzyme binding
Child terms with annotated genes: RNA polymerase core enzyme binding (47)
Aspect: molecular function
Evidence codes: IBA biological aspect of ancestor; IEA electronic annotation; ISS sequence or structural similarity

Genes annotated directly (3):
- BRCA1 (BRCA1 DNA repair associated): enables, IEA; ISS
- TCERG1L (transcription elongation regulator 1 like): enables, IEA; IBA
- TCERG1 (transcription elongation regulator 1): enables, IEA; IBA

Genes annotated directly: enables, IEA (8):
- ANP32B (acidic nuclear phosphoprotein 32 family member B)
- TAF10 (TATA-box binding protein associated factor 10)
- CCNT1 (cyclin T1)
- ZFP36 (ZFP36 ring finger protein)
- DHX9 (DExH-box helicase 9)
- GSG1 (germ cell associated 1)
- NEDD4 (NEDD4 E3 ubiquitin protein ligase)
- RRN3 (RNA polymerase I transcription factor RRN3)

Further genes annotated to more specific terms (45):
- A0A8I3MZ12
- A0A8I3N540
- AGO1 (argonaute RISC component 1)
- AGO2 (argonaute RISC catalytic component 2)
- AHR (aryl hydrocarbon receptor)
- CCAR2 (cell cycle and apoptosis regulator 2)
- CDC73 (cell division cycle 73)
- CTR9 (CTR9 homolog, Paf1/RNA polymerase II complex component)
- DRAP1 (DR1 associated protein 1)
- ELOF1 (elongation factor 1)
- ERBB2 (erb-b2 receptor tyrosine kinase 2)
- ERCC4 (ERCC excision repair 4, endonuclease catalytic subunit)
- ESR1 (estrogen receptor 1)
- FBL (fibrillarin)
- GTF2A1 (general transcription factor IIA subunit 1)
- GTF2B (general transcription factor IIB)
- GTF2E2 (general transcription factor IIE subunit 2)
- GTF2F1 (general transcription factor IIF subunit 1)
- LEO1 (LEO1 homolog, Paf1/RNA polymerase II complex component)
- MAF1 (MAF1 homolog, negative regulator of RNA polymerase III)
- NOP58 (NOP58 ribonucleoprotein)
- PAF1 (PAF1 homolog, Paf1/RNA polymerase II complex component)
- PCF11 (PCF11 cleavage and polyadenylation factor subunit)
- PCIF1 (phosphorylated CTD interacting factor 1)
- RECQL5 (RecQ like helicase 5)
- RPAP2 (RNA polymerase II associated protein 2)
- RPRD1A (regulation of nuclear pre-mRNA domain containing 1A)
- RPRD1B (regulation of nuclear pre-mRNA domain containing 1B)
- RPRD2 (regulation of nuclear pre-mRNA domain containing 2)
- RTF1 (RTF1 homolog, Paf1/RNA polymerase II complex component)
- RUVBL1 (RuvB like AAA ATPase 1)
- RUVBL2 (RuvB like AAA ATPase 2)
- SCAF1 (SR-related CTD associated factor 1)
- SCAF4 (SR-related CTD associated factor 4)
- SCAF8 (SR-related CTD associated factor 8)
- SMYD2 (SET and MYND domain containing 2)
- SMYD3 (SET and MYND domain containing 3)
- SUPT4H1 (SPT4 homolog, DSIF elongation factor subunit)
- TAF7 (TATA-box binding protein associated factor 7)
- TBP (TATA-box binding protein)
- TCF4 (transcription factor 4)
- UVSSA (UV stimulated scaffold protein A)
- WAC (WW domain containing adaptor with coiled-coil)
- ZNF326 (zinc finger protein 326)
- ZNHIT6 (zinc finger HIT-type containing 6)
